CBM complex
Gallus gallus, Gene Ontology annotations

A protein complex comprising Bcl10, MALT1 and a CARD domain-containing protein (CARD9, CARD10 or CARD11); plays a role in signal transduction during NF-kappaB activation.

Identifier: GO:0032449
Synonyms: CARMA1-BCL10-Malt1 complex
Parent terms: is a intracellular protein-containing complex
Aspect: cellular component
Evidence codes: IBA biological aspect of ancestor; IEA electronic annotation

Genes annotated directly (4):
- CARD9 (caspase recruitment domain family member 9): part of, IBA; IEA
- CARD11 (caspase recruitment domain family member 11): part of, IEA
- BCL10 (BCL10 immune signaling adaptor): part of, IBA
- PCASP1 (paracaspase 1): part of, IEA
